Organism: Homo sapiens
Source: GenCC gene-disease validity submissions

Genes (1):
- NDUFV2 (NADH:ubiquinone oxidoreductase core subunit V2): moderate (autosomal recessive, Ambry Genetics); strong (autosomal recessive, Labcorp Genetics (formerly Invitae)) PMID:1920150 PMID:12754703; moderate (autosomal recessive, G2P) PMID:12754703 PMID:26008862; strong (autosomal recessive, PanelApp Australia) PMID:12754703 PMID:19167255

Disease: mitochondrial complex I deficiency, nuclear type 7
Identifier: MONDO:0032612
